# HOXC10 (homeobox C10)

Organism: Homo sapiens
Source: ChEA3 tissue library, skin
Content: genes co-expressed with the factor in samples of this tissue

Co-expressed genes (300):
TRAPPC1, RNASEK, DYNLRB1, LAMTOR1, SH3BGRL3, RTL8A, GPX4, AC027612.6, IFITM3, NDUFB10, PKIG, PNKD, HIGD2A, WDR83OS, SCAMP3, AK1, NDUFAF3, BACC1, APOBEC3C, PRAF2, LAMTOR2, NBDY, RANGRF, SF3B5, C19orf53,
POLR2L, ATP6V1F, LAMTOR5, DPM2, PPP1R7, GET3, MIEN1, ATP6V0D1, RHBDD2, OST4, NDUFA11, TRAPPC2L, RPP21, FXYD5, SERF2, MRPL53, YIPF3, CIAO2B, B9D1, MOB3A, DCTD, OTUB1, CHCHD5, PRDX5, NOP10,
ATRAID, RPLP1, GNG5, TMEM256-PLSCR3, SNU13, RTL8C, UBE2V1, ERGIC3, ARHGAP1, CISD3, ATP5MC2, ARL2, MEA1, MRPS24, SMIM29, TMEM179B, MYL6B, AGTRAP, LSM10, ERI3, HCFC1R1, POLR2I, LDOC1, YIF1A, NDUFA8,
PPP1R11, SAT2, RABAC1, NOB1, COMT, TAX1BP3, SELENOM, S100A6, CUEDC2, RHOG, DNTTIP1, COMMD9, ETHE1, TMEM258, BLOC1S1, NDUFS8, MMP24OS, AP2S1, NSMCE1, MASP1, ENTREP3, ATP5MF, BANF1, TIMM17B, DAD1,
ECHS1, ABHD4, UQCR11, TMEM222, SSR4, MRPL36, ZNRD2, MRPL43, NTMT1, NUTF2, PMM1, TMEM219, VPS28, EIF3I, TMEM205, ELP5, CUTA, MTX1, POLR2E, MPV17, UBL7, RNF7, PSMF1, ATOX1, PDZD11,
PRR13, ZNF517, NDUFB8, BLVRA, PIGT, PARK7, PSMB3, COX14, NABP2, C14orf119, ELOF1, SSR2, TMEM230, POLR2J, BSCL2, CETN2, SEC61B, MVB12A, PPIB, UBE2L3, TXN2, PCBD1, NDUFA7, COX6A1, KRTCAP2,
MLX, PEMT, SLC25A1, TMEM208, UXT, TMEM120A, AKIP1, COA3, CSNK2B, PSENEN, RPP25L, BRK1, CCDC124, NDUFA2, MRPL27, MYG1, DCTN3, IFITM2, VAMP5, JOSD2, ATP5PF, ATF5, COX4I1, PSMB2, NDUFB11,
NDUFA13, SMIM26, HOXC9, NEDD8, MANBAL, ROMO1, ELOB, CLPP, ATP5MC1, TMEM256, IFI35, PXK, MYPOP, POLR2F, CDC26, RHOC, SOD1, CD99, HOXC11, ZFPL1, PRDX2, ARPC1A, RRAS, DGUOK, BAX,
ZDHHC4, PSMD8, ZDHHC12, SNRPC, MORN4, OCEL1, USE1, BOLA3, NDUFC1, MRPS21, CTSA, ZNF358, HPS1, S100A13, DPCD, GEMIN7, SLC38A7, MLST8, HINT2, PHPT1, ORAI3, C1orf122, SDF2, TCEA2, DDT,
ARAF, ILK, MRPL17, ST6GALNAC6, HAX1, RP11-234B24.6, MRPL22, IRF9, EIF6, ZFAND2A, EBP, AP003419.11, PLCD3, NPC2, NDUFB4, ITPA, TUBG2, SNRPD2, PAMR1, G6PC3, HINT1, HSPB3, FTLP3, TMEM98, PSMC5,
ERG28, MRPL2, C11orf68, NHP2, SRP14, COMMD1, MDH2, PDK2, PSME1, S100A4, UBE2L6, URM1, LAGE3, BUD31, RTF2, MTLN, POLR2G, PSMB6, HDDC3, EHD2, METTL26, CTD-2192J16.15, C19orf47, APEX2, POLE4,
RPS19, PSMB5, COPS6, PRR5, NDUFB7, CDR2L, COMMD7, FAM174C, CCDC92, EEF1GP1, ANXA2P2, MRPS18B, SCAMP4, COMMD3-BMI1, MRPL40, S100A10, FDX2, CDC42EP2, COPS7A, PEX14, EMP3, CREB3, SLC35A4, CAPZB, NRSN2
